Phenotype: increased level of pyrimidine salvage gene mRNA during vegetative growth
Species: Schizosaccharomyces pombe
Database: PomBase single-locus phenotype annotations
Description: A cell phenotype observed in the vegetative growth phase of the life cycle in which the amount of one or more pyrimidine salvage RNAs measured in a cell is higher than normal (i.e. higher than observed in wild-type cells). Pyrimidine salvage RNAs are transcribed from genes whose products are involved in pyrimidine salvage.
Identifier: FYPO:0004388
Synonyms: increased level of pyrimidine salvage gene RNA during vegetative growth; increased level of pyrimidine salvage gene transcripts during vegetative growth
Parent terms: is a increased RNA level during vegetative growth

Genes whose perturbation gives this phenotype (1):
- toe1 (protein toe1): toe1+ (wild_type, Overexpression, transcript expression level) PMID:23695302
